GO term: cardiolipin synthase (CMP-forming) activity
Species: Arabidopsis thaliana
Database: Gene Ontology annotations
Description: Catalysis of the reaction: a CDP-1,2-diacyl-sn-glycerol + a 1,2-diacyl-sn-glycero-3-phospho-(1'-sn-glycerol) = a cardiolipin + CMP + H+.
Identifier: GO:0043337
Synonyms: CDP-diacylglycerol-phosphatidylglycerol phosphatidyltransferase activity
Parent terms: is a phosphatidyltransferase activity
Aspect: molecular function
Evidence codes: EXP inferred from experiment; IBA biological aspect of ancestor; IDA direct assay; IEA electronic annotation

Genes annotated directly (1):
- CLS (cardiolipin synthase): enables, EXP PMID:15527784; IDA PMID:15811335; IEA; IBA
